Gene list: PMC4075250 F5
Species: Homo sapiens
Database: Enrichr library PFOCR Pathways 2023
Study: PMC4075250
Set type: genes read from a pathway figure of a published paper
Resource: https://pfocr.wikipathways.org/

Genes (18):
- MAPK1 (mitogen-activated protein kinase 1)
- MYC (MYC proto-oncogene, bHLH transcription factor)
- SLC2A4 (solute carrier family 2 member 4)
- TUBA3D (tubulin alpha 3d)
- SYT1 (synaptotagmin 1)
- YWHAH (tyrosine 3-monooxygenase/tryptophan 5-monooxygenase activation protein eta)
- GDA (guanine deaminase)
- CNP (2',3'-cyclic nucleotide 3' phosphodiesterase)
- TUBA1A (tubulin alpha 1a)
- GRIN2B (glutamate ionotropic receptor NMDA type subunit 2B)
- SNCA (synuclein alpha)
- PPIA (peptidylprolyl isomerase A)
- TUBB (tubulin beta class I)
- LDHA (lactate dehydrogenase A)
- MBP (myelin basic protein)
- LPO (lactoperoxidase)
- TUBA1B (tubulin alpha 1b)
- ARF1 (ARF GTPase 1)
